LINC02512
Homo sapiens, Enrichr library lncHUB lncRNA Co-Expression

Set type: genes whose expression correlates most with the named gene across public RNA-seq samples
Resource: https://amp.pharm.mssm.edu/lnchub/

Genes (100):
- SPINK1 (serine peptidase inhibitor Kazal type 1)
- ZSCAN4 (zinc finger and SCAN domain containing 4)
- ZNF223 (zinc finger protein 223)
- CXXC1 (CXXC finger protein 1)
- OR13A1 (olfactory receptor family 13 subfamily A member 1)
- MIGA2 (mitoguardin 2)
- TMC7 (transmembrane channel like 7)
- ZNF211 (zinc finger protein 211)
- FOXH1 (forkhead box H1)
- AP1G2 (adaptor related protein complex 1 subunit gamma 2)
- CHKB-CPT1B (CHKB-CPT1B readthrough (NMD candidate))
- TMEM184A (transmembrane protein 184A)
- IFITM10 (interferon induced transmembrane protein 10)
- ANKRD65 (ankyrin repeat domain 65)
- SYTL1 (synaptotagmin like 1)
- NPIPB7 (nuclear pore complex interacting protein family member B7)
- TBC1D3D (TBC1 domain family member 3D)
- NEIL1 (nei like DNA glycosylase 1)
- PPFIBP2 (PPFIB scaffold protein 2)
- PIGZ (phosphatidylinositol glycan anchor biosynthesis class Z (Gwada blood group))
- ZNF662 (zinc finger protein 662)
- VSIG2 (V-set and immunoglobulin domain containing 2)
- DENND2D (DENN domain containing 2D)
- PLA2G2F (phospholipase A2 group IIF)
- PTK6 (protein tyrosine kinase 6)
- TTLL3 (tubulin tyrosine ligase like 3)
- CDK3 (cyclin dependent kinase 3)
- C1orf159 (chromosome 1 open reading frame 159)
- ASCC2 (activating signal cointegrator 1 complex subunit 2)
- CCNL2 (cyclin L2)
- TMEM259 (transmembrane protein 259)
- CHKB (choline kinase beta)
- TBC1D3G (TBC1 domain family member 3G)
- PERM1 (PPARGC1 and ESRR induced regulator, muscle 1)
- FAM156A (family with sequence similarity 156 member A)
- SMIM22 (small integral membrane protein 22)
- SLC4A11 (solute carrier family 4 member 11)
- HSD17B2 (hydroxysteroid 17-beta dehydrogenase 2)
- FAM193B (family with sequence similarity 193 member B)
- ZNF513 (zinc finger protein 513)
- TRAK1 (trafficking kinesin protein 1)
- ABCA10 (ATP binding cassette subfamily A member 10)
- ZNF823 (zinc finger protein 823)
- ZNF692 (zinc finger protein 692)
- TBC1D3I (TBC1 domain family member 3I)
- NADSYN1 (NAD synthetase 1)
- SPOCD1 (SPOC domain containing 1)
- ZNF888 (zinc finger protein 888)
- TBC1D3K (TBC1 domain family member 3K)
- SYT8 (synaptotagmin 8)
- KIFC2 (kinesin family member C2)
- OR5M11 (olfactory receptor family 5 subfamily M member 11)
- SSH3 (slingshot protein phosphatase 3)
- CNKSR1 (connector enhancer of kinase suppressor of Ras 1)
- PPARG (peroxisome proliferator activated receptor gamma)
- TBX6 (T-box transcription factor 6)
- PLEKHN1 (pleckstrin homology domain containing N1)
- NPIPB15 (nuclear pore complex interacting protein family member B15)
- ZNF440 (zinc finger protein 440)
- SRC (SRC proto-oncogene, non-receptor tyrosine kinase)
- BICDL2 (BICD family like cargo adaptor 2)
- FAM156B (family with sequence similarity 156 member B)
- STAP2 (signal transducing adaptor family member 2)
- ADIRF (adipogenesis regulatory factor)
- PADI3 (peptidyl arginine deiminase 3)
- ACOXL (acyl-CoA oxidase like)
- ZNF44 (zinc finger protein 44)
- CBY2 (chibby family member 2)
- TBC1D3B (TBC1 domain family member 3B)
- C3orf62 (chromosome 3 open reading frame 62)
- FCHSD1 (FCH and double SH3 domains 1)
- CCDC183 (coiled-coil domain containing 183)
- OR9K2 (olfactory receptor family 9 subfamily K member 2)
- JMJD7-PLA2G4B (JMJD7-PLA2G4B readthrough)
- ZNF432 (zinc finger protein 432)
- TBC1D3F (TBC1 domain family member 3F)
- ZNF841 (zinc finger protein 841)
- ALS2CL (ALS2 C-terminal like)
- IP6K2 (inositol hexakisphosphate kinase 2)
- ID1 (inhibitor of DNA binding 1)
- BTBD16 (BTB domain containing 16)
- THTPA (thiamine triphosphatase)
- GPR15LG (G protein-coupled receptor 15 ligand)
- TBC1D3H (TBC1 domain family member 3H)
- TBC1D3L (TBC1 domain family member 3L)
- TBC1D3C (TBC1 domain family member 3C)
- TBC1D3E (TBC1 domain family member 3E)
- ZNF266 (zinc finger protein 266)
- KRTAP5-10 (keratin associated protein 5-10)
- ENGASE (endo-beta-N-acetylglucosaminidase)
- GGT6 (gamma-glutamyltransferase 6)
- KRTAP5-9 (keratin associated protein 5-9)
- WASHC1 (WASH complex subunit 1)
- ZBTB48 (zinc finger and BTB domain containing 48)
- PLA2G4B (phospholipase A2 group IVB)
- SH3GLB2 (SH3 domain containing GRB2 like, endophilin B2)
- TBC1D3 (TBC1 domain family member 3)
- CPT1B (carnitine palmitoyltransferase 1B)
- AGAP6 (ArfGAP with GTPase domain, ankyrin repeat and PH domain 6)
- SNCG (synuclein gamma)
